# BL3627 (KDM3A)

Organism: Homo sapiens
Source: Harmonizome dataset NURSA Protein Complexes
Set type: protein complex
Association: protein-protein complex associations by identification of protein in complex recovered using IP-MS
Measurement: protein complex by immuno-precipitation followed by mass spectrometry

Genes (110):
- CTNND1 (catenin delta 1)
- TOP2B (DNA topoisomerase II beta)
- RUVBL2 (RuvB like AAA ATPase 2)
- SMARCC2 (SWI/SNF related BAF chromatin remodeling complex subunit C2)
- RPS8 (ribosomal protein S8)
- TOP2A (DNA topoisomerase II alpha)
- KCNN2 (potassium calcium-activated channel subfamily N member 2)
- RPL14 (ribosomal protein L14)
- EXOSC10 (exosome component 10)
- BEND3 (BEN domain containing 3)
- HSPA8 (heat shock protein family A (Hsp70) member 8)
- EXOSC2 (exosome component 2)
- GTF2IRD1 (GTF2I repeat domain containing 1)
- EIF4A3 (eukaryotic translation initiation factor 4A3)
- TRIP13 (thyroid hormone receptor interactor 13)
- DIDO1 (death inducer-obliterator 1)
- RPL4 (ribosomal protein L4)
- ARID3A (AT-rich interaction domain 3A)
- ARID1A (AT-rich interaction domain 1A)
- ATG16L1 (autophagy related 16 like 1)
- FCAMR (Fc alpha and mu receptor)
- SEPTIN9 (septin 9)
- FLNA (filamin A)
- TUBB2A (tubulin beta 2A class IIa)
- KCTD20 (potassium channel tetramerization domain containing 20)
- SMARCD1 (SWI/SNF related BAF chromatin remodeling complex subunit D1)
- FHL3 (four and a half LIM domains 3)
- SMARCD2 (SWI/SNF related BAF chromatin remodeling complex subunit D2)
- PBRM1 (polybromo 1)
- MKI67 (marker of proliferation Ki-67)
- PPP1R21 (protein phosphatase 1 regulatory subunit 21)
- DDX39A (DExD-box helicase 39A)
- DNAH2 (dynein axonemal heavy chain 2)
- CCT8 (chaperonin containing TCP1 subunit 8)
- TUBB6 (tubulin beta 6 class V)
- CHD8 (chromodomain helicase DNA binding protein 8)
- PMPCB (peptidase, mitochondrial processing subunit beta)
- MVP (major vault protein)
- SMARCB1 (SWI/SNF related BAF chromatin remodeling complex subunit B1)
- ATG5 (autophagy related 5)
- TUBB (tubulin beta class I)
- THSD1 (thrombospondin type 1 domain containing 1)
- HSPA6 (heat shock protein family A (Hsp70) member 6)
- RPL7 (ribosomal protein L7)
- HSPB1 (heat shock protein family B (small) member 1)
- CCNB1 (cyclin B1)
- NOP2 (NOP2 nucleolar protein)
- COPB1 (coat protein complex I subunit beta 1)
- DSP (desmoplakin)
- RANBP2 (RAN binding protein 2)
- DPF2 (double PHD fingers 2)
- SUPT6H (SPT6 homolog, histone chaperone and transcription elongation factor)
- SEPTIN10 (septin 10)
- SMARCC1 (SWI/SNF related BAF chromatin remodeling complex subunit C1)
- CCAR1 (cell division cycle and apoptosis regulator 1)
- BRIX1 (biogenesis of ribosomes BRX1)
- RFC2 (replication factor C subunit 2)
- EEF1A1 (eukaryotic translation elongation factor 1 alpha 1)
- HNRNPU (heterogeneous nuclear ribonucleoprotein U)
- NAT10 (N-acetyltransferase 10)
- NPM1 (nucleophosmin 1)
- TUBB4B (tubulin beta 4B class IVb)
- CCT2 (chaperonin containing TCP1 subunit 2)
- PLEC (plectin)
- CDC5L (cell division cycle 5 like)
- DDB1 (damage specific DNA binding protein 1)
- DHX15 (DEAH-box helicase 15)
- GTF2I (general transcription factor IIi)
- ORC1 (origin recognition complex subunit 1)
- HSPA5 (heat shock protein family A (Hsp70) member 5)
- RPLP0 (ribosomal protein lateral stalk subunit P0)
- EXOSC5 (exosome component 5)
- SMARCE1 (SWI/SNF related BAF chromatin remodeling complex subunit E1)
- ACTL6A (actin like 6A)
- SMARCA4 (SWI/SNF related BAF chromatin remodeling complex subunit ATPase 4)
- CD2BP2 (CD2 cytoplasmic tail binding protein 2)
- PARP1 (poly(ADP-ribose) polymerase 1)
- TUBA3E (tubulin alpha 3e)
- SEPTIN7 (septin 7)
- EXOSC6 (exosome component 6)
- RS1 (retinoschisin 1)
- ARID3B (AT-rich interaction domain 3B)
- POLDIP3 (DNA polymerase delta interacting protein 3)
- RIF1 (replication timing regulatory factor 1)
- LMNA (lamin A/C)
- MYH9 (myosin heavy chain 9)
- HSPA1L (heat shock protein family A (Hsp70) member 1 like)
- MAD1L1 (mitotic arrest deficient 1 like 1)
- UBQLN4 (ubiquilin 4)
- ARHGAP17 (Rho GTPase activating protein 17)
- B4GALT4 (beta-1,4-galactosyltransferase 4)
- HSPA2 (heat shock protein family A (Hsp70) member 2)
- HCFC1 (host cell factor C1)
- RANBP3 (RAN binding protein 3)
- POLR1C (RNA polymerase I and III subunit C)
- NUCLEOLIN (nucleolin multifunctional protein)
- SCAF8 (SR-related CTD associated factor 8)
- BTBD10 (BTB domain containing 10)
- ACTG2 (actin gamma 2, smooth muscle)
- RPL7A (ribosomal protein L7a)
- TUBA1C (tubulin alpha 1c)
- EIF4A2 (eukaryotic translation initiation factor 4A2)
- PUS10 (pseudouridine synthase 10)
- NUMA1 (nuclear mitotic apparatus protein 1)
- ZC3H18 (zinc finger CCCH-type containing 18)
- SEPTIN2 (septin 2)
- ORC5 (origin recognition complex subunit 5)
- HSPA1B (heat shock protein family A (Hsp70) member 1B)
- ACTG1 (actin gamma 1)
- MYH10 (myosin heavy chain 10)
